# male gamete generation (GO:0048232)

Organism: Mus musculus
Source: miEAA, GO Annotations indirect mature

microRNAs (6):
mmu-miR-1195 mmu-miR-149-5p mmu-miR-298-5p mmu-miR-5135 mmu-miR-709 mmu-miR-759
